histone H2B C-terminal K residue ubiquitin ligase activity (GO:0140850)
Homo sapiens, miEAA, GO Annotations indirect mature

microRNAs (60):
- hsa-miR-372-5p
- hsa-miR-548d-3p
- hsa-miR-4685-3p
- hsa-miR-616-5p
- hsa-miR-6501-5p
- hsa-miR-548bb-3p
- hsa-miR-4732-5p
- hsa-miR-3116
- hsa-miR-25-5p
- hsa-miR-373-5p
- hsa-miR-3674
- hsa-miR-665
- hsa-miR-454-5p
- hsa-miR-6514-3p
- hsa-miR-4750-5p
- hsa-miR-20b-3p
- hsa-miR-4287
- hsa-miR-921
- hsa-miR-940
- hsa-miR-6893-5p
- hsa-miR-7113-3p
- hsa-miR-6894-3p
- hsa-miR-6883-3p
- hsa-miR-4695-5p
- hsa-miR-4469
- hsa-miR-371a-5p
- hsa-miR-1827
- hsa-miR-6840-3p
- hsa-miR-371b-5p
- hsa-miR-6808-5p
- hsa-miR-548h-3p
- hsa-miR-4649-3p
- hsa-miR-302f
- hsa-miR-3182
- hsa-miR-221-3p
- hsa-miR-6867-3p
- hsa-miR-548ac
- hsa-miR-3174
- hsa-miR-658
- hsa-miR-3137
- hsa-miR-3686
- hsa-miR-548z
- hsa-miR-877-3p
- hsa-miR-6832-5p
- hsa-miR-1303
- hsa-miR-3613-3p
- hsa-miR-1296-5p
- hsa-miR-6073
- hsa-miR-744-3p
- hsa-miR-4781-3p
- hsa-miR-548as-3p
- hsa-miR-4722-5p
- hsa-miR-4423-5p
- hsa-miR-483-5p
- hsa-miR-4535
- hsa-miR-142-3p
- hsa-miR-661
- hsa-miR-4776-5p
- hsa-miR-4786-3p
- hsa-miR-219b-3p
